Disease: myofibrillar myopathy 3
Species: Xenopus laevis
Database: Alliance of Genome Resources disease annotations
Description: A myofibrillar myopathy that has material basis in heterozygous mutation in the MYOT gene on chromosome 5q31.
Identifier: DOID:0080094
Synonyms: autosomal dominant limb-girdle muscular dystrophy type 1A; autosomal dominant spheroid body myopathy; LGMD1; LGMD 1A; LGMD1A; limb-girdle muscular dystrophy due to myotilin deficiency
Parent terms: is a myofibrillar myopathy; is a autosomal dominant limb-girdle muscular dystrophy
Evidence codes: IEA electronic annotation

Associated genes (2):
- myot.L (myotilin L homeolog): implicated via orthology, IEA based on MYOT (Hsa)
- myot.S (myotilin S homeolog): implicated via orthology, IEA based on MYOT (Hsa)
